Organism: Rattus norvegicus
Source: Gene Ontology annotations
Aspect: biological process
Evidence codes: IBA biological aspect of ancestor; IEA electronic annotation; IEP expression pattern; ISO sequence orthology; ISS sequence or structural similarity

Genes annotated directly (4):
- Castor2 (cytosolic arginine sensor for mTORC1 subunit 2): involved in, IBA; IEA; ISO
- Reg3b (regenerating family member 3 beta): involved in, IEP PMID:10630385
- Slc7a5 (solute carrier family 7 member 5): involved in, IEP PMID:10681508
- Castor1 (cytosolic arginine sensor for mTORC1 subunit 1): involved in, ISS; IBA; IEA; ISO

GO term: cellular response to L-arginine
Any process that results in a change in state or activity of a cell (in terms of movement, secretion, enzyme production, gene expression, etc.) as a result of a L-arginine stimulus.
Identifier: GO:1903577
Parent terms: is a cellular response to amino acid stimulus; is a cellular response to nitrogen compound; is a cellular response to oxygen-containing compound; is a response to L-arginine
